GO term: ATP-dependent diacylglycerol kinase activity
Species: Schizosaccharomyces pombe
Database: Gene Ontology annotations
Description: Catalysis of the reaction: a 1,2-diacyl-sn-glycerol + ATP = a 1,2-diacyl-sn-glycero-3-phosphate + ADP + H+.
Identifier: GO:0004143
Synonyms: diacylglycerol kinase activity (ATP)
Parent terms: is a lipid kinase activity; is a phosphotransferase activity, alcohol group as acceptor
Aspect: molecular function
Evidence codes: IEA electronic annotation; ISM sequence model; ISO sequence orthology

Genes annotated directly (2):
- ptp4 (phosphatidate cytidylyltransferase Ptp4): enables, IEA; ISO
- lcb4 (sphinganine kinase): enables, ISM
